Organism: Homo sapiens
Source: ChEA3 tissue library, urinary
Content: genes co-expressed with the factor in samples of this tissue

Co-expressed genes (300):
RHOT2, SCNN1D, DXO, ATG4B, PTOV1, CHTF18, AKAP8L, GNB3, BRAT1, ADAMTS13, SNRNP70, CLASRP, PCED1A, CNTROB, TMEM259, GDI1, CDK5RAP3, SRRT, TRMT1, SSBP4, CEP131, IZUMO4, DMPK, ARHGAP33, MATCAP1,
PNKP, HEXD, B4GALNT4, UCKL1, AGER, SARS2, ACAP3, MTA1, SPPL2B, NLGN2, SHC2, DDX56, UNK, C20orf96, KLHL17, RFNG, SGSM3, DCAF15, YJU2B, MXD3, MIB2, APBB3, FAM156B, FGF17, WASHC1,
MAGED4B, PIDD1, BRSK1, MPP3, UBALD1, MIIP, LCAT, CEP164, SPSB3, ATXN7L2, TSC2, GABBR1, WASH7P, TELO2, TAF1C, PABPN1, DHPS, WASH3P, MUS81, THOC6, TBKBP1, AC138969.4, INPPL1, CCDC154, SAMD11,
WDR6, GIGYF1, WASH2P, MAMDC4, ADM5, ULK1, CCDC74B, MEF2B, QTRT1, HOXD9, PRRT2, YJEFN3, VARS2, PCBP4, FO538757.1, TYK2, SMARCD3, SRF, PTMS, CDH24, ISYNA1, RHPN1, C1orf159, EGFL8, KAT2A,
ATP13A1, CPSF1, H2BW2, ADGRL1, SIX5, RANBP3, MTG1, RBM10, ATN1, ATAT1, RING1, CSNK1G2, MAMSTR, ZNF692, AAAS, AC093838.4, RP11-1212A22.4, NSMF, CRTC1, HMG20B, ARFGAP1, STK25, SCX, BGLAP, LRCH4,
MAN2C1, DPYSL4, FBN3, NSUN5P2, PRR22, CDC37, E4F1, PACS2, SEMA6C, CHKB, CDK10, FAM193B, PPP1R12C, NAT9, GLI4, EBF4, STX10, PTDSS2, TAF6L, ERF, EIF3G, GBA1LP, DLG4, EVL, AL513523.1,
AL513523.2, NCKAP5L, LZTR1, LIG1, HOXC6, COL11A2, PI4KAP2, REC8, HOXC5, HOXC4, CTB-50L17.10, RCE1, INTS15, RRP7BP, SF3A2, COL13A1, SNAPC4, AC009336.19, SMARCA4, ADAMTS10, NPIPA1, DBN1, TAFAZZIN, CDK11B, DPH7,
C2CD4C, XRCC1, LAG3, SHISA8, CCHCR1, CAPN10, HOXD10, PDLIM7, PAX2, UBXN11, PAGR1, MIGA2, MVB12A, PILRB, LENG8, SPOUT1, PLEKHG2, WHRN, AKAP17A, ANKRD13B, ZSCAN1, SIN3B, ANO8, SDR39U1, LMF2,
NPDC1, PLA2G4B, RTL5, SCARF2, ACIN1, PPP2R3B, NFATC4, HOXC9, ZNF580, COL9A2, ACD, CLDN15, HOXC8, MED24, PLCG1, SYNGAP1, GGA1, PRKCSH, TSNAXIP1, SLC29A2, PLPPR3, RP11-261B23.1, PRSS50, MAP2K7, HOXB5,
MMP23B, TSPYL2, FAAP100, SART1, HOXA4, MLLT1, CLK2, LL0XNC01-240C2.1, INO80E, INAFM1, HOXA5, PICK1, KLHL22, CCNL2, CDK11A, FGD1, AUP1, SSBP3, ILF3, PAXX, RP11-231C14.4, MUTYH, TRIM28, TRIM74, TCF25,
GPSM1, AXIN1, CDK9, LPAR2, CYTH2, DTX3, GOLGA2P7, FZR1, CACNB1, SPINDOC, BTBD2, ZDHHC8, MKS1, LRRC4B, ATXN2L, TIMM44, H1-10, NXF1, PHF1, CCAR2, NAB2, RHBDD3, DVL2, IRF3, NPIPA7,
XAB2, GPR173, KIF22, SAP30BP, MED25, FIZ1, DNM1, SLC22A17, SOBP, CH17-5A7.1, FAHD2A, PIANP, TCEA2, TSPOAP1, PPOX, SMARCB1, HOXD11, ZNF276, ZFYVE27, DHX38, ZNF446, RP13-608F4.5, ZBTB17, SLC26A10P, B4GALNT3

Transcription factor: CENPT (centromere protein T)
